Organism: Homo sapiens
Source: Enrichr library PFOCR Pathways 2023
Set type: genes read from a pathway figure of a published paper
Resource: https://pfocr.wikipathways.org/

Genes (9):
- RAD50 (RAD50 double strand break repair protein)
- LATS1 (large tumor suppressor kinase 1)
- MOB4 (MOB family member 4, phocein)
- STRIP2 (striatin interacting protein 2)
- MRE11 (MRE11 double strand break repair nuclease)
- MOB2 (MOB kinase activator 2)
- LATS2 (large tumor suppressor kinase 2)
- STRIP1 (striatin interacting protein 1)
- MST1 (macrophage stimulating 1)

Set: PMC6627106 F4
Study: PMC6627106
